Set: CDC42BPA
Species: Homo sapiens
Database: Harmonizome dataset Pathway Commons Protein-Protein Interactions
Description: CDC42 binding protein kinase alpha (DMPK-like). The protein encoded by this gene is a member of the Serine/Threonine protein kinase family. This kinase contains multiple functional domains. Its kinase domain is highly similar to that of the myotonic dystrophy protein kinase (DMPK). This kinase also contains a Rac interactive binding (CRIB) domain, and has been shown to bind CDC42. It may function as a CDC42 downstream effector mediating CDC42 induced peripheral actin formation, and promoting cytoskeletal reorganization. Multiple alternatively spliced transcript variants have been described, and the full-length nature of two of them has been reported. [provided by RefSeq, Jul 2008] (NCBI Entrez Gene Database, 8476)
Link: http://www.ncbi.nlm.nih.gov/gene/8476
Set type: interacting protein
Association: protein-protein associations from low-throughput or high-throughput protein-protein interaction data
Measurement: association by data aggregation

Genes (59):
- AAK1 (AP2 associated kinase 1)
- ARAF (A-Raf proto-oncogene, serine/threonine kinase)
- ATP5F1A (ATP synthase F1 subunit alpha)
- AURKA (aurora kinase A)
- AURKB (aurora kinase B)
- BMP2K (BMP2 inducible kinase)
- BRD3 (bromodomain containing 3)
- CAMK2D (calcium/calmodulin dependent protein kinase II delta)
- CAMK2G (calcium/calmodulin dependent protein kinase II gamma)
- CDC42 (cell division cycle 42)
- CDC42BPB (CDC42 binding protein kinase beta)
- CDK2 (cyclin dependent kinase 2)
- CDK9 (cyclin dependent kinase 9)
- CSNK2A1 (casein kinase 2 alpha 1)
- CSNK2A2 (casein kinase 2 alpha 2)
- EPHA7 (EPH receptor A7)
- FER (FER tyrosine kinase)
- GAK (cyclin G associated kinase)
- GSK3A (glycogen synthase kinase 3 alpha)
- GSK3B (glycogen synthase kinase 3 beta)
- HCK (HCK proto-oncogene, Src family tyrosine kinase)
- IGF1R (insulin like growth factor 1 receptor)
- IKBKE (inhibitor of nuclear factor kappa B kinase subunit epsilon)
- INSR (insulin receptor)
- JAK1 (Janus kinase 1)
- LGR4 (leucine rich repeat containing G protein-coupled receptor 4)
- LIMK1 (LIM domain kinase 1)
- LIMK2 (LIM domain kinase 2)
- LYN (LYN proto-oncogene, Src family tyrosine kinase)
- MAPK8 (mitogen-activated protein kinase 8)
- MAPK9 (mitogen-activated protein kinase 9)
- MTOR (mechanistic target of rapamycin kinase)
- MYL12A (myosin light chain 12A)
- MYL2 (myosin light chain 2)
- MYL9 (myosin light chain 9)
- MYO18A (myosin XVIIIA)
- NEK9 (NIMA related kinase 9)
- PDPK1 (3-phosphoinositide dependent protein kinase 1)
- PLK4 (polo like kinase 4)
- PPP1R12C (protein phosphatase 1 regulatory subunit 12C)
- PRKAB1 (protein kinase AMP-activated non-catalytic subunit beta 1)
- PRKDC (protein kinase, DNA-activated, catalytic subunit)
- PTK2 (protein tyrosine kinase 2)
- RAC1 (Rac family small GTPase 1)
- RHOQ (ras homolog family member Q)
- SIK3 (SIK family kinase 3)
- SNAPIN (SNAP associated protein)
- SPEG (striated muscle enriched protein kinase)
- SRC (SRC proto-oncogene, non-receptor tyrosine kinase)
- STK16 (serine/threonine kinase 16)
- TAF1 (TATA-box binding protein associated factor 1)
- TBK1 (TANK binding kinase 1)
- TEC (tec protein tyrosine kinase)
- TNK1 (tyrosine kinase non receptor 1)
- TYK2 (tyrosine kinase 2)
- UBC (ubiquitin C)
- ULK3 (unc-51 like kinase 3)
- WEE1 (WEE1 G2 checkpoint kinase)
- YES1 (YES proto-oncogene 1, Src family tyrosine kinase)
